Set: Benign recurrent intrahepatic cholestasis type 1 ORPHA:99960
Species: Homo sapiens
Database: Enrichr library Orphanet Augmented 2021
Set type: genes associated with a disease
Resource: http://www.orphadata.org/

Genes (101):
TMPRSS2, MALL, FLNB, GRHL2, PTGR1, XDH, MLPH, CFB, CLDN4, PAWR, SH3RF2, GPRC5A, ITGA2, KRT15, ITGB6, GATA6, SHROOM3, ATP2C2, PKP3, TMEM87B, KRT8, IRF6, BDKRB2, ANXA4, KRT7,
SLC35F5, LAD1, MYOF, ITGA3, ATP8B1, SH3D19, TM4SF1, RHOD, ARHGEF35, PTPN3, NTN4, EMP2, LPP, PLA2R1, UACA, S100A16, LURAP1L, CDCP1, PROM2, FAM114A1, CDC50B, LPIN3, TRPM4, GPR39, C6orf132,
REEP3, AOPEP, KRT19, AC112229, EGFR, SCNN1A, TACSTD2, BTC, LMO7, PRSS23, FBLIM1, MARVELD2, TINAGL1, AGR2, EPS8, C11orf52, SH2D4A, KIAA1217, NAALADL2, LAMC2, SGMS2, PSORS1C1, MET, COL12A1, SRPX2,
CAST, PRR15L, ARHGAP29, ELF3, CDH1, MYO1C, CLDN7, LAMA3, OSMR, THSD4, THBS1, SOWAHB, DSP, LIMA1, SLC44A3, PARVA, RARRES1, TMEM184A, TSPAN1, EPN3, PPIC, STAP2, EHF, S100A14, C9orf152,
ARHGEF28
